Organism: Danio rerio
Source: Alliance of Genome Resources disease annotations
Evidence codes: IEA electronic annotation

Associated genes (20):
- atm (ATM serine/threonine kinase): marker via orthology, IEA based on ATM (Hsa)
- axin2 (axin 2 (conductin, axil)): marker via orthology, IEA based on AXIN2 (Hsa)
- bcl2a (BCL2 apoptosis regulator a): marker via orthology, IEA based on Bcl2 (Rno)
- cdkn1a (cyclin dependent kinase inhibitor 1A): implicated via orthology, IEA based on CDKN1A (Hsa) | marker via orthology, IEA based on CDKN1A (Hsa)
- ercc2 (ERCC excision repair 2, TFIIH core complex helicase subunit): implicated via orthology, IEA based on ERCC2 (Hsa)
- gstm.1 (glutathione S-transferase mu, tandem duplicate 1): implicated via orthology, IEA based on GSTM1 (Hsa)
- gstm.2 (glutathione S-transferase mu tandem duplicate 2): implicated via orthology, IEA based on GSTM1 (Hsa)
- gstt1a (glutathione S-transferase theta 1a): implicated via orthology, IEA based on GSTT1 (Hsa)
- gstt1b (glutathione S-transferase theta 1b): implicated via orthology, IEA based on GSTT1 (Hsa)
- h2ax (H2A.X variant histone): marker via orthology, IEA based on H2AX (Hsa)
- h2ax1 (H2A.X variant histone family member 1): marker via orthology, IEA based on H2AX (Hsa)
- si:dkey-78a14.4 (si:dkey-78a14.4): implicated via orthology, IEA based on NAT2 (Hsa)
- si:dkey-78a14.5 (si:dkey-78a14.5): implicated via orthology, IEA based on NAT2 (Hsa)
- si:rp71-1f1.5 (si:rp71-1f1.5): implicated via orthology, IEA based on NAT2 (Hsa)
- snai1a (snail family zinc finger 1a): marker via orthology, IEA based on SNAI1 (Hsa)
- snai1b (snail family zinc finger 1b): marker via orthology, IEA based on SNAI1 (Hsa)
- tp53 (tumor protein p53): implicated via orthology, IEA based on Tp53 (Rno) | marker via orthology, IEA based on TP53 (Hsa), Tp53 (Rno)
- xrcc1 (X-ray repair complementing 1): implicated via orthology, IEA based on XRCC1 (Hsa)
- zgc:101040 (zgc:101040): implicated via orthology, IEA based on NAT2 (Hsa)
- zgc:103601 (zgc:103601): implicated via orthology, IEA based on NAT2 (Hsa)

Disease: oral mucosa leukoplakia
A mouth disease that is characterized by a white patch or plaque that develops in the oral cavity and is strongly associated with smoking.
Identifier: DOID:9655
Synonyms: Keratosis, Oral; mouth mucous membrane leukoplakia; Oral Leukokeratoses; Oral Leukokeratosis; Oral Leukoplakia; Oral Leukoplakias
Parent terms: is a mouth disease; is a Leukoplakia; is a Mouth Neoplasms
